# BHLHA9 (basic helix-loop-helix family member a9)

Organism: Homo sapiens
Source: ChEA3 tissue library, osteoblast
Content: genes co-expressed with the factor in samples of this tissue

Co-expressed genes (300):
RP11-45P22.2, VDAC1P7, AC125238.3, HMGN1P34, KRTAP5-6, RP11-290L1.7, RP11-322N21.2, RP11-420H19.2, RP11-318G8.1, UBBP3, EIF4A2P5, AF277315.19, GUCA2A, CCDC166, AC007326.9, SNRPD2P2, RP11-46I8.4, TUBAP4, AC073464.4, TMEM174, HNRNPDLP2, RP11-307F22.2, C10orf62, ZNF317P1, GPA33,
TNXA, RP11-822E23.4, IGFN1, RP1-288M22.1, DOCK3, RP11-429P7.1, RNF6P1, CBLN4, AC073135.8, CICP6, EEF1B2P8, CBX3P7, COP1P1, VIM2P, CDH1, SP3P, RP11-109P14.2, RP1-232L24.4, RP5-934G17.6, CEACAM3, HNRNPA1P37, CLEC12A, RGS7BP, VN1R38P, RPL23AP16,
RP11-19P22.10, RP11-90D4.4, FUT7, SLC25A5P7, GALNT17, ARL4AP2, NAT16, LYZL1, DACT2, ST13P16, PHB1P11, RP11-404G16.2, CTA-292E10.7, RP11-555K12.2, CD24P4, PSAT1P4, HNRNPH1P3, C5orf67, LINGO2, RP11-535N6.2, CTD-2213F21.1, RP11-560O20.1, SDCBPP1, ABCF2P1, RP5-1065J22.4,
RPL17P44, NOC2LP2, TXNDC8, KCNIP1, EIF1P2, CYCSP40, DPP3P1, OR6B2, RP11-254A17.1, AMD1P1, RP5-1059H15.1, RP11-347J14.4, KCNJ3, AC073072.1, HLF, COX6CP5, AC024162.2, AC007969.4, RP5-1053E7.3, RP11-314A15.2, CPAMD8, SDCBP2P1, FAM25G, AC073325.2, KLF2P2,
RP13-228J13.6, PIGUP1, RPL21P43, PTGDS, SMOC2, RSL24D1P5, DIPK1C, MTND4P7, RP11-325L12.5, XAGE3, FAT2, ST8SIA3, BNIP3P40, RP11-793K1.1, RP11-576N17.2, RP11-125H8.1, LRP2, NPM1P25, CTD-2122P11.1, RP4-687K1.2, TGM5, HAUS1P2, CYP2D7, CTD-2521M24.10, KRT8P4,
RP11-91K8.2, IQCB2P, RASSF2, RP11-356O22.4, POLR2MP1, P2RY10, KRT18P65, NAP1L1P2, KRTAP3-1, CTC-287O8.1, DLGAP2, RP11-466F5.4, NCOR1P1, RPS24P17, RP11-4M23.4, AC007387.2, RP11-330M2.3, RP11-810O3.2, DIRAS2, RP11-73B8.1, MUC20, CTC-412M14.5, ALG9, PDE8B, ANKRD34C,
RP11-213G2.1, RP11-402L1.12, RP11-592H6.3, RP11-290I21.2, RPS24P18, ODAD2, TTR, RPS26P49, RPL21P8, AC142525.1, AC060834.2, CHRNB3, RNF5P1, HS6ST2, PSD2, DNM1P32, RP11-651P23.2, SEPHS1P1, GAPDHP22, PALMD, KRT83, KERA, RP11-244K5.7, IGSF11, FAM90A13,
PEBP4, OR2S1P, FAM90A26, IL17REL, KRTAP13-4, RP11-141C7.2, RP11-1212A22.1, GYPA, RP11-123J14.4, ATP1A2, SYNPO2, RP11-140L24.3, AC006509.7, FHDC1, MS4A5, RP4-631H13.4, PDZD4, RP11-742D12.1, MYBPHL, AC006960.5, ZDHHC14, NMD3P1, RPL12P28, CICP10, AC073264.10,
MYH1, BAK1P2, OR13C7, HMGB3P20, PABPC1P7, RP11-667M19.1, GAPDHP27, KCNA1, GPRASP1, HSP90AA5P, CTC-398G3.6, CTB-47B11.1, SETSIP, SSX7, AC006509.4, SNRPGP5, MTND2P17, CYP3A7-CYP3A51P, CTD-2550O8.7, AHCYP2, MLN, CTD-2233C11.3, VWA3A, RP11-119F7.3, KCTD9P3,
CLIC4P3, TSTD1, FASLG, MTNR1B, OOSP1P2, RP11-84H6.1, WDR38, ALG1L7P, GPR20, FAM90A15, HNRNPA1P36, RP13-210D15.9, RP11-84O12.2, ANO2, TENT5C, RP1-91J24.1, ATP13A4, RP11-50B3.1, TNXB, AC074117.13, CRISPLD1, ZDHHC1, RPS24P13, CTXN2, RETREG1,
SDCBPP2, PVALB, LDHAP1, PRSS44P, GPR78, RP11-646I19.1, EIF4BP9, QPCT, RP11-154D6.2, WDSUB1, RCBTB2, RP11-228M15.1, CTD-2248H3.1, OR6B1, RP11-132A1.6, INHCAP, SLC25A3P2, PHB1P20, B3GALT4, RP11-301M17.2, KRT19P2, PDCL3P4, GOLGA8CP, MUC20P1, FAM90A1,
LDLRAD4, CTA-444M12.3, TREX2, BRINP3, OR7E89P, SPINK7, CFAP77, CCDC160, RP11-136I13.1, ARVCF, MTND3P25, POU6F2, RP3-405J10.2, C4orf50, MISP, AC007389.2, RP11-676F20.2, VN1R82P, NRN1L, NDUFB4P3, FAM90A17, RPL7P26, AC067940.1, RP11-477G18.1, RP11-62H7.3
